Gene set: PMC6480215 F2
Species: Homo sapiens
Database: Enrichr library PFOCR Pathways 2023
Study: PMC6480215
Set type: genes read from a pathway figure of a published paper
Resource: https://pfocr.wikipathways.org/

Genes (11):
WNT1, IHH, IBSP, NCAM1, TNC, FGFR3, PTHLH, DLX5, FGFR2, WNT10B, RUNX2
